Organism: Homo sapiens
Source: Harmonizome dataset PFOCR Pathway Figure Associations 2024
Set type: pathway
Association: protein-pathway associations extracted from figures in published literature
Measurement: association by literature curation

Genes (12):
BIRC2, BIRC3, BIRC7, CAD, LGR4, MYD88, PSMD10, RIOK3, TLR3, TLR4, TLR6, TNFAIP3

Gene set: PMC11033467__F5
Immunomodulatory effects of a probiotic combination treatment to improve the survival of Pacific oyster (Crassostrea gigas) larvae against infection by Vibrio coralliilyticus (Pathway Figure Optical Character Recognition, )
Study: PMC11033467
Link: https://pfocr.wikipathways.org/figures/PMC11033467__F5.html
